Signature: Colon_Iizaka02_81genes
Species: Homo sapiens
Database: GeneSigDB
Description: TABLE 1a-1 List of Up-Regulated Genes by Sulindac in SW480  SW948  and SNU-C4 * Unknown genes contain genes such as ESTs and hypothetical proteins  whose function is unclear.
Tissue: Colon
Study organism: Human
Platform: Custom cDNA Array
Source paper: PMID 11906190, Table1a-11

Genes (70):
ACBD4 ACP2 ADIPOR2 AHNAK2 AL162731.2 ANKRD11 ASNS ATF3 ATF4 BBC3 BCAP29 CAPRIN2 CAVIN3 CDC42EP1 CLIP3 CNNM4 DDIT4 DPYS ESS2 FBXO46 FHL2 GADD45A GDF15 GPAT3 GRB10
GTF2B INPP5E INTS10 JUND KLF5 KSR2 LDB1 MED15 MEX3D MICAL2 MTHFD2 MTMR14 NEU1 NFE2L1 NFIL3 NPC1 NPLOC4 OSTF1 PCK2 PDLIM7 PKD1 PLPP5 PLXNA3 RILPL2 SCFD2
SESN2 SIRT1 SLC38A2 SLC3A2 SOWAHC SQSTM1 STC2 STXBP2 SYTL2 TMEM131L TNFRSF21 TPRA1 TTC12 TXNL4B UGGT2 VMP1 WDR3 XBP1 XKR8 ZNF354A
